Organism: Homo sapiens
Source: Rat Genome Database disease ontology annotations
Evidence codes: EXP inferred from experiment; IAGP association of genotype and phenotype

Genes annotated directly (2):
- F2 (coagulation factor II, thrombin): EXP from CTD PMID:17535202
- AGER (advanced glycosylation end-product specific receptor): susceptibility, IAGP PMID:11457670

Shown not to apply (1):
- AGER : no association, IAGP PMID:11457670

Further genes annotated to more specific terms (179):
JAG1, ELN, ADIPOQ, ITGB2, HMOX1, NGFR, DHCR7, FUT2, IL13, MYH11, STAT4, CCR1, CSF2, ITGAL, ERAP1, LTC4S, HS3ST6, ADA2, PHIP, SEPTIN5, CLU, IL4, VDR, PSORS1C1, ALOX5,
ADRB2, MMP9, PLAT, IL18, POLE, ALPL, NOS2, TGFB1, SPINK5, NPPB, TLR2, SERPING1, FCGR2A, KNG1, HLA-DRB1, SELP, HNMT, SCN9A, MASP2, F12, IL6, CD40, IL10, SYTL2, RHOG,
FBN1, TNFRSF1A, FLT1, NOD2, ALB, IL2, KLRC4, MYOF, CCL2, SLC2A10, TNFRSF13B, VWF, CXCL8, EDN1, BTNL2, MMP2, SMAD3, ADGRE2, IL21R, IL17A, FOXP1, MLX, CCR5, UBA1, ACE,
ACTA2, TGFBR1, APOA1, GFRA1, TLR3, MIR155, MPO, CHAMP1, BDNF, G6PD, MFGE8, XPNPEP2, FASN, TNF, PSTPIP1, HLA-DQB1, CHI3L1, SERPINA1, IRF8, NOS3, MBL1P, TERT, PLCG2, PROZ, HP,
CTLA4, TLR4, VIM, STAT3, SCN2A, PTPN22, ITPKC, MEFV, CX3CL1, FAS, IL1B, CYP1A1, BLK, IL18R1, CFB, CD40LG, COL4A1, SELE, HSPA1L, ITGAM, HLA-DPB1, C1S, HLA-B, RIT1, DLL1,
IL1RN, GNB2, VCAM1, CRP, CCR2, HMGB1, SERPINE1, MMP3, GSTM1, AHR, ITGA2, CPB2, IRF2BPL, ANGPT1, NLRP3, IFNG, APOB, NOTCH3, CDC73, SLC52A3, HSPA1A, ICAM1, PIK3CA, SLC11A1, RAPGEFL1,
IKBKG, IL2RA, CAT, NAT2, SLC20A2, FGF2, CCR3, MAK, IL23R, DNASE1L3, PLG, PON1, CDK6, SOD1, NLRC4, VEGFA, ABCB1, HLA-A, FCGR3A, KANSL1, MC4R, PIK3R1, NLRP12, FCER1A, TIMP1,
F7, GDNF, MBL2, SOD2

Disease: vascular skin disease
Skin diseases affecting or involving the cutaneous blood vessels and generally manifested as inflammation, swelling, erythema, or necrosis in the affected area.
Identifier: DOID:9540
Synonyms: vascular skin diseases
Parent terms: is a vascular disease; is a skin disease
Child terms with annotated genes: Sneddon syndrome (2); Behcet's disease (77); temporal arteritis (23); Kawasaki disease (31); urticaria (52); angioedema (27); Takayasu's arteritis (9); pyoderma gangrenosum (10); Livedo Reticularis (7); Megalencephaly-Capillary Malformation-Polymicrogyria Syndrome (3); polyarteritis nodosa (8)
